Set: KU812 HAEMATOPOIETIC AND LYMPHOID TISSUE
Species: Homo sapiens
Database: Enrichr library Cancer Cell Line Encyclopedia
Set type: genes highly expressed in a cancer cell line relative to other lines
Resource: https://portals.broadinstitute.org/ccle/home

Genes (223):
ABCB10 ACKR1 ACSBG1 ACSF3 ADD2 AGPAT4-IT1 AHSP AK8 ALAS2 ANK1 ANKRD27 ANKRD55 APOL4 ARG1 ART4 ATF7IP2 ATP7B BCLAF1 C11orf21 C6orf163 CA1 CASP3 CD300C CD33 CD36
CDKN2AIP CLC CMTM5 CNOT7 COL6A5 CPA3 CR1 CSF2RB CTNNBL1 CYYR1 DDB1 DFFB DMTN DNAJC6 E2F3 EMID1 ENPP3 EPB42 EPOR EPS15 ERMAP ESR2 FAM124B FAM162B FAM30A
FAM43B FCER1A FECH FER1L6-AS1 GAB3 GABRA1 GAPT GATA1 GATA2 GBGT1 GCSAML GFI1B GJA4 GMPR GPT GRAP2 GUF1 GYPA GYPB GYPE HBB HBBP1 HBD HBG2 HBM
HBQ1 HBS1L HDC HEMGN HMBOX1 HMBS HORMAD2 HPGD HPGDS HPSE2 ICAM4 IL40 ITGA2B ITGAM ITLN1 IZUMO1 JRK KCNH2 KEL KIAA1586 KIT KLF1 LCA5 LDB1 LEPR
LINC01590 LMO2 LOC100131825 LOC100505976 LOC100506025 LOC219731 LOC286467 LOC339524 LOC388588 LOC613126 LOC728606 LRTM3 LTC4S LYL1 MAGI1 MAN2A2 MED23 MEX3B MGC13053 MLC1 MMRN1 MPIG6B MT1G MTHFR MTSS1
MYCT1 MYL4 MYLK4 MYO16 MYOC N4BP2L1 NFE2 NKAIN2 NTRK1 NXF3 OR1A2 OSM P2RY1 PDCL2 PDIA2 PHF7 PKLR PLVAP PPDPFL PPOX PRDM10 PRG2 PRG3 PRKY PTGER3
RBPMS2 RFESD RGS18 RHAG RHCE RHD RIPOR3 ROBO2 RREB1 RRN3P2 RYR3 SAMSN1 SCARF1 SF1 SFPQ SLC10A4 SLC10A7 SLC12A6 SLC18A2 SLC25A21 SLC25A37 SLC39A3 SLC4A1 SLC66A1LP SNORD114-3
SOS1 SPMIP2 SPN SPTA1 SPTB SPTBN2 STAB1 STAP1 STAT5A STON2 STXBP5 STYX SVOPL SYCP1 SYNCRIP TAL1 TAS2R4 TENT5C TESPA1 TFR2 TNFRSF25 TPSG1 TRDC TRDN TRIM10
TRPC2 TSPAN32 TTTY10 TTTY14 TUBGCP5 UBAC1 UBASH3A UBXN10 UNC13D UROD UTS2 UTY VWA5A YOD1 YPEL4 ZAR1 ZFP57 ZFY ZKSCAN3 ZNF526 ZNF749 ZNF792 ZNF835
